PIGT
Homo sapiens, Enrichr library BioPlex 2017

Set type: proteins that physically interact with the named protein or belong to its complex
Resource: http://bioplex.hms.harvard.edu/

Genes (27):
- ANKRD40 (ankyrin repeat domain 40)
- ARMC8 (armadillo repeat containing 8)
- BORA (BORA aurora kinase A activator)
- CEP85L (centrosomal protein 85L)
- EGFL7 (EGF like domain multiple 7)
- GID4 (GID complex subunit 4 homolog)
- GID8 (GID complex subunit 8 homolog)
- GPAA1 (glycosylphosphatidylinositol anchor attachment 1)
- HELZ (helicase with zinc finger)
- HOXC9 (homeobox C9)
- MAEA (macrophage erythroblast attacher, E3 ubiquitin ligase)
- MKLN1 (muskelin 1)
- N4BP2L2 (NEDD4 binding protein 2 like 2)
- PIGK (phosphatidylinositol glycan anchor biosynthesis class K)
- PIGS (phosphatidylinositol glycan anchor biosynthesis class S)
- PIGU (phosphatidylinositol glycan anchor biosynthesis class U)
- POGLUT1 (protein O-glucosyltransferase 1)
- RANBP10 (RAN binding protein 10)
- RANBP9 (RAN binding protein 9)
- RMND5A (required for meiotic nuclear division 5 homolog A)
- RMND5B (required for meiotic nuclear division 5 homolog B)
- TIMCC (TIM double twin CX3C motif chaperone)
- TNIP1 (TNFAIP3 interacting protein 1)
- USP54 (ubiquitin specific peptidase 54)
- WDR26 (WD repeat domain 26)
- ZMYND19 (zinc finger MYND-type containing 19)
- ZNF609 (zinc finger protein 609)
